congenital structural myopathy
Rattus norvegicus, Alliance of Genome Resources disease annotations

A myopathy that is characterized by hypotonia, muscle weakness, and delayed development of motor skills.

Identifier: DOID:422
Synonyms: congenital fiber type disproportion myopathy; congenital non progressive myopathies; congenital non-progressive myopathy; congenital structural myopathies
Parent terms: is a physical disorder; is a congenital myopathy; is a Developmental Disease
Child terms with annotated genes: myofibrillar myopathy (20); congenital myopathy 1B (1); distal myopathy Tateyama type (1); autosomal recessive centronuclear myopathy (6); centronuclear myopathy 2 (3); centronuclear myopathy 1 (3); centronuclear myopathy 4 (1); centronuclear myopathy X-linked (8); centronuclear myopathy (20)
Evidence codes: IEA electronic annotation

Associated genes (9):
- Acta1 (actin, alpha 1, skeletal muscle): implicated via orthology, IEA based on Act88F (Dme)
- Actb (actin, beta): implicated via orthology, IEA based on Act88F (Dme)
- Actg1 (actin, gamma 1): implicated via orthology, IEA based on Act88F (Dme)
- Actg1l1 (actin, gamma 1 like 1): implicated via orthology, IEA based on Act88F (Dme)
- Ankrd1 (ankyrin repeat domain 1): implicated via orthology, IEA based on ANKRD1 (Hsa)
- Col6a2 (collagen type VI alpha 2 chain): implicated via orthology, IEA based on COL6A2 (Hsa)
- LOC102552318 (actin-like): implicated via orthology, IEA based on Act88F (Dme)
- Mtm1 (myotubularin 1): implicated via orthology, IEA based on MTM1 (Hsa)
- Myf6 (myogenic factor 6): implicated via orthology, IEA based on MYF6 (Hsa)

Further genes annotated to more specific terms (41):
Mtmr6, Speg, Bin2, Hspb2, Pln, Ldb3, Ryr1, Flnb, Mtmr2, Flna, Unc45b, Cav3, Pdlim5, Amph, Bin1, Mtmr14, Hspb8, Mtmr4, Dnm2, Bag3, Klhl31, Cryab, Des, Pdlim7, Gfer,
Pyroxd1, Ttn, Flnc, Myot, Map3k20, Myl2, Svil, Cryaa, Ky, Mtmr3, Mtmr7, Mtmr1, Ccdc78, Hspb6, Mtmr9, Mx1
